Organism: Homo sapiens
Source: DisGeNET, all sources
Class: Congenital Abnormality

Score 0.1 to 0.3 (32):
CHRNG, EDA, MEGF8, LMNA, KMT2A, PMM2, PTPRF, RAD21, TBX3, WNT7A, USP9X, SMC1A, IKBKG, TP63, SMC3, PIGL, GNE, ZMPSTE24, KDM6B, NIPBL, SETBP1, SLC25A24, SETD5, HDAC8, KIF15,
CCDC47, PORCN, ANTXR1, TWIST2, EDARADD, UBR1, TUBB

Score below 0.1, mostly text-mined (1):
- EIF2AK3 (eukaryotic translation initiation factor 2 alpha kinase 3)

Disease: Hypoplasia of nipple
UMLS: C0432355
